Disease: X-linked cone-rod dystrophy 1
Species: Rattus norvegicus
Database: Rat Genome Database disease ontology annotations
Description: A cone-rod dystrophy that has material basis in mutation in an alternative terminal exon 15 of the RPGR gene on chromosome Xp11.
Identifier: DOID:0111008
Synonyms: COD1; CORDX1; X-linked cone dystrophy 1; X-linked cone-rod dystrophy, type 1
Parent terms: is a cone-rod dystrophy; is a X-linked monogenic disease; is a retinitis pigmentosa
Evidence codes: ISO sequence orthology; ISS sequence or structural similarity

Genes annotated directly (2):
- Pbx3 (PBX homeobox 3): ISO from ClinVar
- Rpgr (retinitis pigmentosa GTPase regulator): ISO from OMIM; ISO from ClinVar PMID:10932196; ISO PMID:11857109; 3 more
